# Dorsum

Organism: Homo sapiens
Source: Enrichr library Jensen TISSUES
Set type: genes or proteins expressed in a tissue or cell type
Resource: http://tissues.jensenlab.org/

Genes (11):
- ATP6V0A2 (ATPase H+ transporting V0 subunit a2)
- CAPNS1 (calpain small subunit 1)
- CHRD (chordin)
- DCPS (decapping enzyme, scavenger)
- GORAB (golgin, RAB6 interacting)
- HHAT (hedgehog acyltransferase)
- IRAK1 (interleukin 1 receptor associated kinase 1)
- RDH11 (retinol dehydrogenase 11)
- REL (REL proto-oncogene, NF-kB subunit)
- STAC2 (SH3 and cysteine rich domain 2)
- TAC1 (tachykinin precursor 1)
